GO term: metanephric cortical collecting duct development
Species: Mus musculus
Database: Gene Ontology annotations
Description: The process whose specific outcome is the progression of the metanephric cortical collecting duct over time, from its formation to the mature structure. The metanephric cortical collecting duct is the portion of the metanephric collecting duct that resides in the renal cortex.
Identifier: GO:0072219
Parent terms: is a cortical collecting duct development
Aspect: biological process
Evidence codes: IEA electronic annotation

Genes annotated directly (1):
- Pkd2 (polycystin 2, transient receptor potential cation channel): involved in, IEA
